# pattern specification process

Organism: Macaca mulatta
Source: Gene Ontology annotations
Aspect: biological process
Evidence codes: IBA biological aspect of ancestor; IEA electronic annotation

Any developmental process that results in the creation of defined areas or spaces within an organism to which cells respond and eventually are instructed to differentiate.

Genes annotated directly: involved in, IBA (8):
- ACVR2B (activin A receptor type 2B)
- APC (APC regulator of WNT signaling pathway)
- APC2 (APC regulator of WNT signaling pathway 2)
- CRAMP1 (cramped chromatin regulator homolog 1)
- OSR1 (odd-skipped related transcription factor 1)
- OSR2 (odd-skipped related transciption factor 2)
- SMO (smoothened, frizzled class receptor)
- TBX5 (T-box transcription factor 5)

Genes annotated directly: involved in, IEA (6):
LFNG, RFNG, SHH, MFNG, GLI2, CHRD

Further genes annotated to more specific terms (164):
A0A1D5QN46, A0A5F8A5A0, ACVR1, ACVRL1, AIDA, APLNR, ARL13B, ASB2, ASCL1, ATP6AP2, BCOR, BHLHE40, BHLHE41, BMP1, BMP4, BMPR1A, BMPR1B, C3, CCDC39, CDX1, CDX2, CDX4, CELSR2, CER1, CFAP45,
CFAP52, CFC1, CITED2, CNOT3, COBL, CRB2, CRIPTO, DAW1, DDIT3, DLL1, DLL4, DNAAF1, DNAAF11, DNAAF19, DNAAF4, DNAI1, DOP1B, DSP, DVL1, DVL2, ENG, ENKUR, ERBB4, FGF8, FOLR1,
FOXB1, FOXC1, FOXC2, FOXD1, FOXH1, FOXJ1, FOXN4, FZD5, GATA4, GREM1, GREM2, HELT, HES1, HES2, HES3, HES4, HES5, HES6, HES7, HEY1, HEY2, HEYL, HOXA3, HOXA4, HOXA5,
HOXA6, HOXA7, HOXB4, HOXB5, HOXB6, HOXB7, HOXB9, HOXC4, HOXC5, HOXC6, HOXC9, HOXD3, HOXD9, IHH, IRX1, IRX2, IRX3, ISL1, KDM2B, KRIT1, LHX1, LOC697008, LOC699676, LRP2, MEGF8,
MEIS1, MEIS2, MEIS3, MESP1, MESP2, MMP21, NEK8, NEUROG1, NKX3-1, NODAL, NOG, NOTCH1, NOTCH2, NPHP3, NRP2, ODAD2, ODAD4, OOEP, PCSK5, PIERCE1, PIERCE2, PITX2, PKD2, PLXNA2, PPP2R3A,
PRICKLE1, PTCH1, RFX3, RIPPLY1, RIPPLY3, SEMA3C, SEMA3F, SFRP1, SIX2, SIX3, SMAD2, SMAD6, SSBP3, TAF10, TASOR, TBX18, TBX20, TBX3, TBXT, TDRD1, TDRD5, TDRD6, TDRD7, TDRKH, TGFBR2,
TIFAB, TIGD5, TLL1, TLL2, TMEM107, TTC8, VANGL2, WNT1, WNT11, WNT2B, WNT5A, WNT7A, WNT7B, ZIC3

Identifier: GO:0007389
Parent terms: is a multicellular organismal process; part of multicellular organism development
Child terms with annotated genes: regionalization (157); segment specification (7); axis specification (42); specification of symmetry (50); embryonic pattern specification (34); cell fate commitment involved in pattern specification (3); neural plate pattern specification (4); specification of axis polarity (2); pattern specification involved in metanephros development (4)
